extracellular matrix assembly
Macaca mulatta, Gene Ontology annotations

The aggregation, arrangement and bonding together of the extracellular matrix.

Identifier: GO:0085029
Parent terms: is a cellular component assembly; is a extracellular matrix organization
Child terms with annotated genes: elastic fiber assembly (8); basement membrane assembly (8)
Aspect: biological process
Evidence codes: IBA biological aspect of ancestor; IEA electronic annotation; ISS sequence or structural similarity

Genes annotated directly (7):
- GAS6 (growth arrest specific 6): involved in, ISS
- HAS1 (hyaluronan synthase 1): involved in, IBA
- HAS2 (hyaluronan synthase 2): involved in, IBA; IEA
- HAS3 (hyaluronan synthase 3): involved in, IBA; IEA
- QSOX1 (quiescin sulfhydryl oxidase 1): involved in, IBA; IEA
- QSOX2 (quiescin sulfhydryl oxidase 2): involved in, IBA
- TGFB1 (transforming growth factor beta 1): involved in, IEA; ISS

Genes annotated directly: involved in, IEA (4):
DAG1, ELN, GPM6B, PRICKLE1

Further genes annotated to more specific terms (16):
CFL1, EFEMP2, EMILIN1, FBLN5, FBN1, LAMB1, LAMB2, LAMB3, LAMB4, MEGF9, MFAP4, MYH11, NTN4, PXDN, RAMP2, TNXB
